Organism: Drosophila melanogaster
Source: FlyEnrichr library GO Biological Process GeneRIF Predicted zscore
Set type: genes predicted for the term from their co-expression with genes already linked to it

Genes (87):
- 18w (18 wheeler)
- Act5C (Actin 5C)
- Ance (Angiotensin converting enzyme)
- bowl (brother of odd with entrails limited)
- br (broad)
- Cad99C (Cadherin 99C)
- CBP (sarcoplasmic calcium-binding protein)
- Cbp80 (cap binding protein 80)
- Cep135 (Centrosomal protein 135kDa)
- Chro (Chromator)
- ci (cubitus interruptus)
- Cirl (Calcium-independent receptor for alpha-latrotoxin)
- crb (crumbs)
- CtBP (C-terminal Binding Protein)
- Delta (delta)
- Dlish (Dachs ligand with SH3s)
- Dll (Distal-less)
- dlp (dally-like)
- Doc2 (Dorsocross2)
- ds (dachsous)
- ec (echinus)
- ed (echinoid)
- Egfr (Epidermal growth factor receptor)
- en (engrailed)
- esn (espinas)
- exd (extradenticle)
- Fas3 (Fasciclin 3)
- fj (four-jointed)
- fng (fringe)
- fra (frazzled)
- ft (fat)
- fz2 (frizzled 2)
- gbb (glass bottom boat)
- Gli (Gliotactin)
- grh (grainy head)
- gukh (GUK-holder)
- heph (hephaestus)
- hh (hedgehog)
- ihog (interference hedgehog)
- Inx2 (Innexin 2)
- Inx3 (Innexin 3)
- jing (jing)
- kkv (krotzkopf verkehrt)
- klar (klarsicht)
- knk (knickkopf)
- kug (kugelei)
- l(2)gl (lethal (2) giant larvae)
- Lac (Lachesin)
- Lam (Lamin)
- mav (maverick)
- mew (multiple edematous wings)
- mirr (mirror)
- mth (methuselah)
- N (Notch)
- nkd (naked cuticle)
- Nrx-IV (Neurexin IV)
- numb (numb)
- ogre (optic ganglion reduced)
- pk (prickle)
- PlexB (Plexin B)
- pod1 (pod1 coronin)
- pon (partner of numb)
- Psi (P-element somatic inhibitor)
- ptc (patched)
- pzg (putzig)
- Rm62 (Rm62)
- robo2 (roundabout 2)
- rols (rolling pebbles)
- rump (rumpelstiltskin)
- salm (spalt major)
- sas (stranded at second)
- sdk (sidekick)
- Ser (Serrate)
- shf (shifted)
- shg (shotgun)
- sinu (sinuous)
- tkv (thickveins)
- Toll-7 (Toll-7)
- Tollo (tollo)
- Top2 (Topoisomerase 2)
- trn (tartan)
- Tudor-SN (Tudor staphylococcal nuclease)
- uif (uninflatable)
- vari (varicose)
- wg (wingless)
- Wnt5 (Wnt oncogene analog 5)
- XNP (XNP)

Gene set: imaginal disc eversion (GO:0007561)
